PRDM4 (Homo sapiens): relations recorded in curated interaction databases

PRDM4 interacts with APEX1 (BioGRID) [PMID 28986522]; C1orf216 (HPRD) [PMID 16189514]; CFTR (IntAct) [PMID 35156780]; CTNNBL1 (IntAct/BioGRID) [PMID 25416956]; DBT (IntAct/BioGRID) [PMID 24981860]; DYRK1A (IntAct) [PMID 35914814]; EIF4E (IntAct/BioGRID) [PMID 21988832]; EMX1 (IntAct/BioGRID) [PMID 20211142]; ERH (IntAct/BioGRID) [PMID 24981860]; FMR1 (IntAct) [PMID 31413325]; HDAC1 (BioGRID) [PMID 15051733]; HDAC2 (BioGRID) [PMID 15051733]; HDAC3 (BioGRID) [PMID 15051733]; LGALS7 (IntAct/BioGRID) [PMID 24981860]; LGALS7B (IntAct/BioGRID) [PMID 24981860]; MSRB3 (IntAct/BioGRID) [PMID 25416956]; NCS1 (IntAct/BioGRID) [PMID 32296183]; NT5C2 (IntAct/BioGRID) [PMID 24981860]; PLK4 (HPRD) [PMID 16189514]; PRKAR2A (IntAct/BioGRID) [PMID 24981860]; RCAN1 (IntAct) [PMID 35914814]; RIBC2 (HPRD) [PMID 16189514]; RUNX1 (IntAct) [PMID 35914814]; SERTAD1 (IntAct/BioGRID) [PMID 20211142]; SMAD3 (IntAct/BioGRID) [PMID 15231748].
PRDM4 interacts with STARD13 (BIND) [PMID 14697242]; STK38 (IntAct/BioGRID) [PMID 24981860]; ZFP64 (HPRD) [PMID 16189514]; ZNF655 (HPRD) [PMID 16189514].